Organism: Homo sapiens
Source: Alliance of Genome Resources disease annotations
Evidence codes: IEP expression pattern

Associated genes (1):
- BMP4 (bone morphogenetic protein 4): marker, IEP PMID:8678932

Disease: myositis ossificans
A myositis that is accompanied by ossification of muscle tissue or bony deposits in the muscles.
Identifier: DOID:668
Synonyms: myisitis ossificans; ossification - muscle
Parent terms: is a myositis
